R-1838
Homo sapiens, Probes & Drugs

Targets (6):
- DRD2 (dopamine receptor D2): biochemical pActivity 7.33; cellular pActivity 8.09
- DRD1 (dopamine receptor D1): biochemical pActivity 5.55
- OPRM1 (opioid receptor mu 1): biochemical pActivity 5.49
- EIS: biochemical pActivity 6.07
- OPRK1 (opioid receptor kappa 1): biochemical pActivity 5.49
- OPRD1 (opioid receptor delta 1): biochemical pActivity 5.49
